Organism: Homo sapiens
Source: Enrichr library DepMap WG CRISPR Screens Sanger CellLines 2019
Set type: genes whose CRISPR knockout reduces the fitness of a cancer cell line
Resource: https://depmap.org/

Genes (464):
AADAT, AARS2, AASDHPPT, ACO2, ACTR1A, ADAR, ADH5, AGAP6, AHCY, AIFM1, AJM1, AK2, AK3, AK4, AKTIP, ALAS2, ALDH9A1, ANAPC15, ANKRD34B, ANLN, AOAH, ARID2, ARID4B, ARMC10, ARMC5,
ARPC2, ASH2L, ATP5F1B, ATP5F1C, ATP5MC2, ATP5PB, ATP5PD, AZGP1, BAK1, BAP1, BCL7C, BCS1L, BIRC6, BNIP3, BORA, BRD7, BRD8, BTF3, BUD13, BZW1, C10orf95, CAD, CASTOR3P, CBLN2, CCAR1,
CCDC12, CCDC144A, CCDC144NL, CCDC174, CCDC80, CCDC86, CCNB1, CCNL1, CD244, CD3D, CDCA5, CDK12, CDK4, CDK5RAP3, CDS2, CENATAC, CENPH, CENPT, CENPU, CEP290, CFDP1, CFLAR, CHD1, CKS2, CLASRP,
CMC1, CNOT1, CNOT11, CNTNAP3B, COA3, COPS3, COQ2, CORT, COX5A, COX6A1, COX6B1, COX7C, COXFA4, CRIPTO, CSTF1, CTPS1, CTU1, CTU2, CUL4A, CWC25, CXCL2, CYCS, DCPH1, DDX11, DDX51,
DGCR6, DHX30, DHX33, DIDO1, DNAI7, DNAJA1, DNAJC10, DNAJC11, DNM1L, DNMT1, DPPA3, DPY30, DRD5, DUSP22, E2F6, EAF1, EEF2KMT, EGFR, EIF1AY, EIF4G1, ELP2, ELP5, ELP6, ENPP3, EP400,
EPCAM, ERCC6-PGBD3, ETFRF1, EXOC1, FAAP24, FAM91A1, FAR2, FBXL5, FBXO42, FECH, FERMT2, FMC1-LUC7L2, FNBP4, FOSL1, FTSJ3, GAPDH, GAS2, GATB, GCSH, GEMIN2, GFER, GFPT1, GGNBP2, GLE1, GLI1,
GLMN, GMNN, GOLT1B, GOT2, GPR61, GPS2, GPX4, GRAP, GTF2H2, GTF2H3, GTF2IRD2, GTF2IRD2B, GTF3C4, H2AB1, H2AC12, H2AC20, H2AZ1, H2BC12, H3C15, HAPLN2, HCCS, HEXIM1, HIGD2A, HMGB3, HNRNPA2B1,
HRK, HSCB, HSP90B1, HSPD1, HUWE1, HYDIN, ICE2, IDH3A, IDI1, IGLON5, IL36B, ING3, IPPK, ITGAV, JUN, KANSL1, KAT5, KCNJ9, KDM2A, KIAA1143, KIF20A, KPNA4, KRT8, KRT86, KRTAP12-4,
KRTAP19-6, KRTAP4-12, KRTAP4-8, LAGE3, LCE5A, LENG8, LHX5, LIMS1, LMNA, LMO7DN, LRPPRC, LSM10, LY75-CD302, MAGED4, MARS2, MBTPS1, MBTPS2, MCIDAS, MCTS1, MED1, MED16, MED26, MED29, MED8, METTL15,
MIS18BP1, MIX23, MLST8, MOB4, MOCS3, MRE11, MRGBP, MRPL10, MRPL23, MRPL24, MRPL35, MRPL37, MRPL38, MRPL4, MRPL41, MRPL43, MRPL45, MRPL47, MRPL48, MRPL50, MRPL55, MRPL57, MRPL58, MRPL9, MRPS17,
MRPS18C, MRPS2, MRPS25, MRPS34, MRPS5, MSTO1, MTAP, MTFMT, MTIF2, MTO1, MTPAP, MYH9, MYO15A, MYO1G, NAA25, NCF1, NCKAP5L, NDOR1, NDUFA11, NDUFA6, NDUFA9, NDUFAB1, NDUFB1, NDUFB4, NDUFB7,
NDUFS5, NDUFS7, NDUFV1, NECTIN4, NFYB, NHLRC2, NOC3L, NOC4L, NOP2, NOP53, NRDC, NUDCD3, NUMA1, ODF1, OGDH, OIP5, OLA1, ORC3, ORC5, OSBP, PAF1, PALS2, PDCD5, PDCD6IP, PDCL3,
PDSS1, PDSS2, PELO, PFDN1, PFDN5, PGK1, PHF23, PIK3CB, PKP4, POLR2M, POTEG, POU5F1, PPIE, PPIL1, PPP1R14B, PPP2CA, PPRC1, PPTC7, PRAC1, PRAMEF22, PRDM10, PRP4K, PRPF39, PSMD8, PTBP1,
PTK2, PTMA, PTP4A1, PYURF, RAB1B, RAD9A, RAP1B, RAPGEF1, RBM48, RCN1, RFC1, RGPD2, RHOF, RIPK3, RNF103-CHMP3, RNF145, RNF168, RNF40, RPAIN, RPL36AL, RPN1, RPN2, RPS19BP1, RPUSD4, RRAGA,
RRP36, RTCB, SARS2, SART1, SASS6, SCG5, SCGB1C1, SDHB, SEC61B, SFSWAP, SKA3, SKP2, SLC25A18, SLC25A33, SLC25A41, SLC25A5, SMARCA2, SMS, SNAPIN, SNIP1, SNX5, SPAG5, SPANXN2, SPCS1, SSBP1,
STIL, STT3A, SUGT1, SURF6, TAF2, TARS2, TBCC, TBCE, TBL1XR1, TEFM, TEKT4, TELO2, TFAM, TFB2M, TGIF1, TIMM23, TIPARP, TLK2, TLN1, TMEM242, TMEM258, TMT1A, TOE1, TOMM20, TPRKB,
TRAIP, TRIP12, TRMT11, TRNAU1AP, TRPM7, TSEN2, TSHB, TTF1, TUBB2B, TUBG2, TVP23C-CDRT4, TXNDC9, UBA5, UBA6, UBE2A, UBE2S, UBQLN4, UFC1, UFL1, UFM1, UMPS, UQCR10, UQCRC2, UQCRQ, USP1,
VBP1, VEZT, VHL, VPS13D, VPS72, VRK1, VTI1B, WAC, WBP1, WDR46, WDR48, WDR55, WDR74, WDR83, WWTR1, XRN1, YARS2, YEATS4, YWHAE, YWHAZ, YY1, ZC3H13, ZCRB1, ZFAND5, ZMAT5,
ZNF141, ZNF143, ZNF285, ZNF431, ZNF559-ZNF177, ZNF574, ZNF593, ZNF658, ZNF705D, ZNF705G, ZNF736, ZNF85, ZNRD2, ZRANB2

Set: DU145
